GO term: L-ascorbic acid metabolic process
Species: Macaca mulatta
Database: Gene Ontology annotations
Description: The chemical reactions and pathways involving L-ascorbic acid, (2R)-2-[(1S)-1,2-dihydroxyethyl]-4-hydroxy-5-oxo-2,5-dihydrofuran-3-olate; L-ascorbic acid is vitamin C and has co-factor and anti-oxidant activities in many species.
Identifier: GO:0019852
Synonyms: ascorbate metabolic process; ascorbate metabolism; L-ascorbic acid metabolism; vitamin C metabolic process; vitamin C metabolism
Parent terms: is a monosaccharide metabolic process; is a carboxylic acid metabolic process; is a lactone metabolic process
Child terms with annotated genes: L-ascorbic acid biosynthetic process (1)
Aspect: biological process
Evidence codes: IBA biological aspect of ancestor; IEA electronic annotation

Genes annotated directly (3):
- F6UJ19: involved in, IBA; IEA
- GSTO2 (glutathione S-transferase omega 2): involved in, IBA; IEA
- GSTO1 (glutathione S-transferase omega 1): involved in, IBA; IEA

Further genes annotated to more specific terms (1):
- RGN (regucalcin)
